Organism: Mus musculus
Source: Alliance of Genome Resources disease annotations
Evidence codes: IEA electronic annotation

Associated genes (2):
- Krt83 (keratin 83): implicated via orthology, IEA based on KRT83 (Hsa)
- Krt87 (keratin 87): implicated via orthology, IEA based on KRT83 (Hsa)

Disease: erythrokeratodermia variabilis et progressiva 5
An erythrokeratodermia variabilis that has material basis in homozygous mutation in the KRT83 gene on chromosome 12q13.
Identifier: DOID:0080251
Synonyms: EKVP5
Parent terms: is a erythrokeratodermia variabilis; is a autosomal recessive disease
